Organism: Homo sapiens
Source: singleCellBase
Tissue: Blood

Markers, PMID 29361178 (3):
- CD8B (CD8 subunit beta)
- ZNF683 (zinc finger protein 683)
- CD8A (CD8 subunit alpha)

Markers, PMID 31083348 (5):
CCL4, CCL5, CST7, GNLY, PRF1

Markers, PMID 31083348 (12):
CCL4 CCR7 CST7 CTSW GNLY KLRD1 NKG7 PRF1 TRDC TRGC1 TYROBP ZAMA

Markers, PMID 31263279 (10):
CXCR3, EOMES, IL12RB1, IL12RB2, IL18R1, IL18RAP, KLRC1, KLRD1, KLRF1, TBX21

Markers, PMID 31332193 (4):
- CD3
- CD3D (CD3 delta subunit of T-cell receptor complex)
- NCAM1 (neural cell adhesion molecule 1)
- NKG7 (natural killer cell granule protein 7)

Markers, PMID 31405383 (1):
- GNLY (granulysin)

Markers, PMID 31907413 (2):
- CD3E (CD3 epsilon subunit of T-cell receptor complex)
- GATA3 (GATA binding protein 3)

Markers, PMID 31907413 (2):
CD3E GATA3

Markers, PMID 31915375 (4):
GZMA GZMH GZMK NKG7

Markers, PMID 31935280 (1):
PECAM1

Markers, PMID 31935280 (1):
PECAM1

Markers, PMID 31935280 (1):
PECAM1

Markers, PMID 32528956 (4):
CD1dPBS57, CD3, GZMK, FOSB

Markers, PMID 32528956 (5):
- B4GALT1 (beta-1,4-galactosyltransferase 1)
- C1orf56 (chromosome 1 open reading frame 56)
- CD1dPBS57
- CD3
- CDC42SE1 (CDC42 small effector 1)

Markers, PMID 32528956 (4):
- GZMH (granzyme H)
- CD1dPBS57
- KLRD1 (killer cell lectin like receptor D1)
- CD3

Markers, PMID 32528956 (4):
- SELL (selectin L)
- CD79A (CD79a molecule)
- CD3
- CD1dPBS57

Markers, PMID 32528956 (9):
CCL4L1, IL23R, SPRY1, CD3, CCL3L1, CCL3L3, CCL20, CCL4L2, CD1dPBS57

Markers, PMID 32528956 (5):
- IL13 (interleukin 13)
- CD1dPBS57
- XCL1 (X-C motif chemokine ligand 1)
- IL4 (interleukin 4)
- CD3

Markers, PMID 32528956 (5):
GZMB CD1dPBS57 KLRD1 CD3 GZMH

Markers, PMID 32528956 (5):
- CD1dPBS57
- CD200 (CD200 molecule)
- CD3
- GEM (GTP binding protein overexpressed in skeletal muscle)
- MT2A (metallothionein 2A)

Markers, PMID 32528956 (5):
CD1dPBS57 CD3 DJB1 DUSP1 TXNIP

Markers, PMID 32554932 (10):
CCL4, CCL5, CMC1, CST7, FGFBP2, GNLY, GZMA, GZMH, KLRB1, NKG7

Markers, PMID 32649887 (6):
- GZMB (granzyme B)
- GNLY (granulysin)
- GZMA (granzyme A)
- PRF1 (perforin 1)
- GZMM (granzyme M)
- GZMH (granzyme H)

Markers, PMID 32978242 (3):
GZMH, IL7R, KLFR1

Cell type: Natural killer T (NKT) cells, Blood
Subtypes: NKT cells; Invariant Natural killer T (NKT) cells; Cluster 1; Cluster 2; Cluster 3; Cluster 4; Cluster 5
Papers: dropClust:efficient clustering of ultra-large scRNA-seq data | Single-Cell RNA-Sequencing Identifies Activation of TP53 and STAT1 Pathways in Human T Lymphocyte Subpopulations in Response to Ex Vivo Radiation Exposure | c-Kit-positive ILC2s exhibit an ILC3-like signature that may contribute to IL-17-mediated pathologies | Predicting bacterial infection outcomes using single cell RNA-sequencing analysis of Human immune cells | BERMUDA: a novel deep transfer learning method for single-cell RNA sequencing batch correction reveals hidden high-resolution cellular subtypes
